carboxylic ester hydrolase activity
Bos taurus, Gene Ontology annotations

Catalysis of the hydrolysis of a carboxylic ester bond.

Identifier: GO:0052689
Parent terms: is a hydrolase activity, acting on ester bonds
Child terms with annotated genes: aminoacyl-tRNA deacylase activity (12); 1-alkyl-2-acetylglycerophosphocholine esterase activity (6); peptidyl-tRNA hydrolase activity (5); arylesterase activity (5); cholinesterase activity (2); gluconolactonase activity (1); A2-type glycerophospholipase activity (36); sterol ester esterase activity (4); triacylglycerol lipase activity (26); 6-phosphogluconolactonase activity (2); short-chain carboxylesterase activity (7); lactonohydrolase activity (3); monoacylglycerol lipase activity (12); acetylalkylglycerol acetylhydrolase activity (2); galactolipase activity (1); retinyl-palmitate esterase activity (6); acyloxyacyl hydrolase activity (1); protein methylesterase activity (1); all-trans-retinyl-ester hydrolase, 11-cis retinol forming activity (1); O-acetyl-ADP-ribose deacetylase activity (3); diphthine methylesterase activity (1); heparan sulfate N-deacetylase activity (3); mycophenolic acid acyl-glucuronide esterase activity (1); carboxylesterase activity (12); FAHFA hydrolase activity (2); A1-type glycerophospholipase activity (32)
Aspect: molecular function
Evidence codes: IBA biological aspect of ancestor; IEA electronic annotation

Genes annotated directly (2):
- ABHD11 (abhydrolase domain containing 11): enables, IBA
- ABHD8 (abhydrolase domain containing 8): enables, IBA

Genes annotated directly: enables, IEA (21):
- LIPG (lipase G, endothelial type)
- LPL (lipoprotein lipase)
- PLA2G4A (phospholipase A2 group IVA)
- PAFAH1B3 (platelet activating factor acetylhydrolase 1b catalytic subunit 3)
- PNLIPRP2 (pancreatic lipase related protein 2)
- NCEH1 (neutral cholesterol ester hydrolase 1)
- AADACL3 (arylacetamide deacetylase like 3)
- PLA2G4F (phospholipase A2 group IVF)
- LIPC (lipase C, hepatic type)
- LOC528748 (arylacetamide deacetylase-like 2)
- PLA1A (phospholipase A1 member A)
- PLA2G4B (phospholipase A2, group IVB (cytosolic))
- PLA2G4E (phospholipase A2 group IVE)
- PNLIPRP1 (pancreatic lipase related protein 1)
- PNLIPRP3 (pancreatic lipase related protein 3)
- LIPH (lipase H)
- AADAC (arylacetamide deacetylase (esterase))
- LIPI (lipase I)
- PLA2G4D (phospholipase A2 group IVD)
- PNLIP (pancreatic lipase)
- PAFAH1B2 (platelet activating factor acetylhydrolase 1b catalytic subunit 2)

Further genes annotated to more specific terms (113):
- A0A3Q1MI16
- A0ABI0P1I9
- AARS1 (alanyl-tRNA synthetase 1)
- AARSD1 (alanyl-tRNA synthetase domain containing 1)
- ABHD1 (abhydrolase domain containing 1)
- ABHD10 (abhydrolase domain containing 10, depalmitoylase)
- ABHD12 (abhydrolase domain containing 12, lysophospholipase)
- ABHD12B (abhydrolase domain containing 12B)
- ABHD15 (abhydrolase domain containing 15)
- ABHD16A (abhydrolase domain containing 16A, phospholipase)
- ABHD2 (abhydrolase domain containing 2, acylglycerol lipase)
- ABHD3 (abhydrolase domain containing 3, phospholipase)
- ABHD4 (abhydrolase domain containing 4, N-acyl phospholipase B)
- ABHD6 (abhydrolase domain containing 6, acylglycerol lipase)
- ACHE (acetylcholinesterase)
- ADPRS (ADP-ribosylserine hydrolase)
- AIG1 (androgen induced 1)
- ALDH2 (aldehyde dehydrogenase 2 family member)
- AOAH (acyloxyacyl hydrolase)
- APMAP (adipocyte plasma membrane associated protein)
- ASPG (asparaginase)
- BCHE (butyrylcholinesterase)
- BREH1 (retinyl ester hydrolase type 1)
- CA2 (carbonic anhydrase 2)
- CASP6 (caspase 6)
- CEL (carboxyl ester lipase)
- CES1 (carboxylesterase 1 (monocyte/macrophage serine esterase 1))
- CES2 (carboxylesterase 2)
- CES3 (carboxylesterase 3)
- CES4A (carboxylesterase 4A)
- CES5A (carboxylesterase 5A)
- DAGLA (diacylglycerol lipase alpha)
- DAGLB (diacylglycerol lipase beta)
- DDHD1 (DDHD domain containing 1)
- DDHD2 (DDHD domain containing 2)
- DGAT1 (diacylglycerol O-acyltransferase 1)
- DPH7 (diphthamide biosynthesis 7)
- DTD1 (D-aminoacyl-tRNA deacylase 1)
- DTD2 (D-aminoacyl-tRNA deacylase 2)
- E1BF78
- ENPP2 (ectonucleotide pyrophosphatase/phosphodiesterase 2)
- ETF1 (eukaryotic translation termination factor 1)
- G3MWX2
- GDE1 (glycerophosphodiester phosphodiesterase 1)
- GDPD3 (glycerophosphodiester phosphodiesterase domain containing 3)
- IARS1 (isoleucyl-tRNA synthetase 1)
- IARS2 (isoleucyl-tRNA synthetase 2, mitochondrial)
- LARS1 (leucyl-tRNA synthetase 1)
- LARS2 (leucyl-tRNA synthetase 2, mitochondrial)
- LDAH (lipid droplet associated hydrolase)
- LIPA (lipase A, lysosomal acid type)
- LIPE (lipase E, hormone sensitive type)
- LIPF (lipase F, gastric type)
- LIPJ (lipase family member J)
- LIPK (lipase family member K)
- LIPM (lipase family member M)
- LIPN (lipase family member N)
- LOC100297709 (patatin-like phospholipase domain containing 3)
- LOC112443425 (group IID secretory phospholipase A2-like)
- LOC507201 (phospholipase A2, group IIA (platelets, synovial fluid))
- LOC508916 (carboxylesterase 1-like)
- LOC521383 (phospholipase A2, group IIA (platelets, synovial fluid))
- LOC613966 (group 10 secretory phospholipase A2)
- LOC615045 (phospholipase A2, membrane associated)
- LYPLA1 (lysophospholipase 1)
- MACROD1 (mono-ADP ribosylhydrolase 1)
- MGLL (monoglyceride lipase)
- MRPL58 (mitochondrial ribosomal protein L58)
- NDST1 (N-deacetylase and N-sulfotransferase 1)
- NDST2 (N-deacetylase and N-sulfotransferase 2)
- NDST3 (N-deacetylase and N-sulfotransferase 3)
- OARD1 (O-acyl-ADP-ribose deacylase 1)
- OC90 (otoconin 90)
- OVCA2 (OVCA2 serine hydrolase domain containing)
- PAFAH2 (platelet activating factor acetylhydrolase 2)
- PGLS (6-phosphogluconolactonase)
- PLA2G12B (phospholipase A2 group XIIB)
- PLA2G15 (phospholipase A2 group XV)
- PLA2G16 (phospholipase A2, group XVI)
- PLA2G1B (phospholipase A2 group IB)
- PLA2G2C (phospholipase A2 group IIC)
- PLA2G2D3 (calcium-dependent phospholipase A2 PLA2G2D3)
- PLA2G2D4 (calcium-dependent phospholipase A2 PLA2G2D4)
- PLA2G2E (phospholipase A2 group IIE)
- PLA2G2F (phospholipase A2 group IIF)
- PLA2G3 (phospholipase A2 group III)
- PLA2G5 (phospholipase A2 group V)
- PLA2G6 (phospholipase A2 group VI)
- PLA2G7 (phospholipase A2 group VII)
- PLAAT1 (phospholipase A and acyltransferase 1)
- PLB1 (phospholipase B1)
- PNPLA2 (patatin like phospholipase domain containing 2)
- PNPLA3 (patatin like domain 3, 1-acylglycerol-3-phosphate O-acyltransferase)
- PNPLA4 (patatin like phospholipase domain containing 4)
- PNPLA6 (patatin like phospholipase domain containing 6)
- PNPLA7 (patatin like phospholipase domain containing 7)
- PNPLA8 (patatin like phospholipase domain containing 8)
- PON1 (paraoxonase 1)
- PON2 (paraoxonase 2)
- PON3 (paraoxonase 3)
- PPME1 (protein phosphatase methylesterase 1)
- PRDX6 (peroxiredoxin 6)
- PROCA1 (protein interacting with cyclin A1)
- PRORSD1 (prdX-deacylase domain-containing protein 1)
- PTRH1 (peptidyl-tRNA hydrolase 1 homolog)
- PTRH2 (peptidyl-tRNA hydrolase 2)
- PTRHD1 (peptidyl-tRNA hydrolase domain containing 1)
- RGN (regucalcin)
- RPE65 (retinoid isomerohydrolase RPE65)
- SIAE (sialic acid acetylesterase)
- SPSB1 (splA/ryanodine receptor domain and SOCS box containing 1)
- VARS1 (valyl-tRNA synthetase 1)
- VARS2 (valyl-tRNA synthetase 2, mitochondrial)
